Compound: Doramectin
Species: Homo sapiens
Database: DSigDB
Evidence: PubChem bioassay activity

Targets (1):
- TDP1 (tyrosyl-DNA phosphodiesterase 1): Potency 2.6609 uM; Potency 4.7318 uM
